regulation of cobalamin catabolic process
Macaca mulatta, Gene Ontology annotations

Any process that modulates the frequency, rate or extent of cobalamin (vitamin B12) catabolic process.

Identifier: GO:0106064
Parent terms: is a regulation of tetrapyrrole metabolic process
Regulates: regulates cobalamin metabolic process
Child terms with annotated genes: positive regulation of cobalamin catabolic process (1)
Aspect: biological process
Evidence codes: IBA biological aspect of ancestor

Genes annotated directly (1):
- CLYBL (citramalyl-CoA lyase): involved in, IBA
